microRNA set: cell surface pattern recognition receptor signaling pathway (GO:0002752)
Species: Mus musculus
Database: miEAA, GO Annotations indirect mature

microRNAs (17):
- mmu-miR-466i-3p
- mmu-miR-466n-5p
- mmu-miR-466h-5p
- mmu-miR-329-3p
- mmu-miR-466i-5p
- mmu-miR-1188-5p
- mmu-miR-669m-5p
- mmu-miR-124-3p
- mmu-miR-466d-5p
- mmu-miR-362-3p
- mmu-miR-466j
- mmu-miR-466l-5p
- mmu-miR-698-3p
- mmu-miR-323-5p
- mmu-miR-466m-5p
- mmu-miR-466k
- mmu-miR-342-3p
